Thyroid Male 20-29
Homo sapiens, Enrichr library GTEx Tissues V8 2023

Set type: genes expressed above or below average in a tissue or tissue sample
Resource: https://gtexportal.org/home/

Up-regulated or higher (100):
- AFAP1L2 (actin filament associated protein 1 like 2)
- AMELY (amelogenin Y-linked)
- ATP13A4 (ATPase 13A4)
- CCL21 (C-C motif chemokine ligand 21)
- CLN5 (CLN5 lysosomal BMP synthase)
- COL23A1 (collagen type XXIII alpha 1 chain)
- CPQ (carboxypeptidase Q)
- CROT (carnitine O-octanoyltransferase)
- CRYGN (crystallin gamma N)
- CTSB (cathepsin B)
- DIO1 (iodothyronine deiodinase 1)
- DRC11 (dynein regulatory complex subunit 11)
- DUOX2 (dual oxidase 2)
- EPOR (erythropoietin receptor)
- EXOC3L2 (exocyst complex component 3 like 2)
- FLT4 (fms related receptor tyrosine kinase 4)
- FOXE1 (forkhead box E1)
- FREM2 (FRAS1 related extracellular matrix 2)
- FSCN2 (fascin actin-bundling protein 2, retinal)
- GAL3ST3 (galactose-3-O-sulfotransferase 3)
- GFRA2 (GDNF family receptor alpha 2)
- GOLGA8M (golgin A8 family member M)
- GOLGA8Q (golgin A8 family member Q)
- GOLGA8R (golgin A8 family member R)
- GRK1 (G protein-coupled receptor kinase 1)
- HHEX (hematopoietically expressed homeobox)
- HIRA (histone cell cycle regulator)
- HOOK3 (hook microtubule tethering protein 3)
- IFT140 (intraflagellar transport 140)
- INPP5J (inositol polyphosphate-5-phosphatase J)
- ISM1 (isthmin 1)
- IVD (isovaleryl-CoA dehydrogenase)
- IYD (iodotyrosine deiodinase)
- KCNC3 (potassium voltage-gated channel subfamily C member 3)
- KCNJ16 (potassium inwardly rectifying channel subfamily J member 16)
- KLHL14 (kelch like family member 14)
- KNSTRN (kinetochore localized astrin (SPAG5) binding protein)
- LCN12 (lipocalin 12)
- LIPG (lipase G, endothelial type)
- LPCAT2 (lysophosphatidylcholine acyltransferase 2)
- LRP2 (LDL receptor related protein 2)
- LRP8 (LDL receptor related protein 8)
- MBD6 (methyl-CpG binding domain protein 6)
- MGAT4C (MGAT4 family member C)
- MPPED2 (metallophosphoesterase domain containing 2)
- MROH1 (maestro heat like repeat family member 1)
- NKX2-1 (NK2 homeobox 1)
- NPNT (nephronectin)
- OR11L1 (olfactory receptor family 11 subfamily L member 1)
- OR2A1 (olfactory receptor family 2 subfamily A member 1)
- OR2A42 (olfactory receptor family 2 subfamily A member 42)
- OR2T8 (olfactory receptor family 2 subfamily T member 8)
- PAX8 (paired box 8)
- PBX4 (PBX homeobox 4)
- PCSK2 (proprotein convertase subtilisin/kexin type 2)
- PDE8B (phosphodiesterase 8B)
- PKHD1L1 (PKHD1 like 1)
- PLA2R1 (phospholipase A2 receptor 1)
- PLEKHH1 (pleckstrin homology, MyTH4 and FERM domain containing H1)
- PLVAP (plasmalemma vesicle associated protein)
- PPP1R13B (protein phosphatase 1 regulatory subunit 13B)
- PRTG (protogenin)
- RASSF4 (Ras association domain family member 4)
- RCBTB1 (RCC1 and BTB domain containing protein 1)
- RGL3 (ral guanine nucleotide dissociation stimulator like 3)
- RTN4RL2 (reticulon 4 receptor like 2)
- S100A5 (S100 calcium binding protein A5)
- SALL1 (spalt like transcription factor 1)
- SCX (scleraxis bHLH transcription factor)
- SDF2L1 (stromal cell derived factor 2 like 1)
- SEMA3D (semaphorin 3D)
- SHISA2 (shisa family member 2)
- SLC12A8 (solute carrier family 12 member 8)
- SLC16A11 (solute carrier family 16 member 11)
- SLC17A5 (solute carrier family 17 member 5)
- SLC26A4 (solute carrier family 26 member 4)
- SLC26A7 (solute carrier family 26 member 7)
- SLC4A11 (solute carrier family 4 member 11)
- SLC4A5 (solute carrier family 4 member 5)
- SLC5A8 (solute carrier family 5 member 8)
- SNX1 (sorting nexin 1)
- SNX22 (sorting nexin 22)
- SORD (sorbitol dehydrogenase)
- ST3GAL1 (ST3 beta-galactoside alpha-2,3-sialyltransferase 1)
- SUCNR1 (succinate receptor 1)
- TBL1Y (transducin beta like 1 Y-linked)
- TCERG1L (transcription elongation regulator 1 like)
- TECTB (tectorin beta)
- TG (thyroglobulin)
- TLE6 (TLE family member 6, subcortical maternal complex member)
- TPMT (thiopurine S-methyltransferase)
- TPO (thyroid peroxidase)
- TSHR (thyroid stimulating hormone receptor)
- TXNL1 (thioredoxin like 1)
- WDR72 (WD repeat domain 72)
- WFDC8 (WAP four-disulfide core domain 8)
- ZBED2 (zinc finger BED-type containing 2)
- ZNF114 (zinc finger protein 114)
- ZNF486 (zinc finger protein 486)
- ZNF804B (zinc finger protein 804B)
